Organism: Homo sapiens
Source: Enrichr library HuBMAP ASCTplusB augmented 2022
Set type: marker genes of a cell type
Resource: https://hubmapconsortium.github.io/ccf-asct-reporter/

Genes (104):
ALOX5, AQP3, BLK, CD19, CD27, CD79A, CD82, CD8A, CH17-60O17.5, CPNE5, CTD-2207O23.3, CXorf65, FCER2, FCGR2B, FCGR3A, FCRL1, FCRL3, GNLY, HBA2, HID1, HLA-DOB, IGHA1, IGHA2, IGHG1, IGHG2,
IGHG3, IGHG4, IGHGP, IGHV1-18, IGHV1-2, IGHV1-46, IGHV1-69-2, IGHV2-5, IGHV3-11, IGHV3-15, IGHV3-21, IGHV3-23, IGHV3-30, IGHV3-33, IGHV3-48, IGHV3-49, IGHV3-7, IGHV3-72, IGHV3-74, IGHV4-34, IGHV4-39, IGHV4-59, IGHV5-51, IGHV6-1, IGKC,
IGKV1-12, IGKV1-16, IGKV1-17, IGKV1-27, IGKV1-33, IGKV1-5, IGKV1-6, IGKV1-9, IGKV1D-39, IGKV2-30, IGKV2D-29, IGKV3-11, IGKV3-15, IGKV3-20, IGKV4-1, IGLC1, IGLC2, IGLC3, IGLL5, IGLV1-40, IGLV1-44, IGLV1-47, IGLV1-51, IGLV2-11, IGLV2-14,
IGLV2-23, IGLV2-8, IGLV3-1, IGLV3-10, IGLV3-19, IGLV3-21, IGLV3-25, IGLV3-9, IGLV4-69, IGLV6-57, IGLV7-46, IGLV8-61, IL10RA, IL2RB, IRF4, ITGB7, MS4A1, P2RY10, PAX5, PRF1, SELL, SLAMF1, SP140, TBX21, TIGIT,
TNFRSF13B, TRAC, ZBP1, ZNF831

Set: Memory B cell - Bone Marrow
